Organism: Homo sapiens
Source: Harmonizome dataset Allen Brain Atlas Prenatal Human Brain Tissue Gene Expression Profiles
Set type: tissue
Association: gene-tissue associations by differential expression of gene across tissues
Measurement: gene expression by microarray

High expression (350):
KLRB1, SLITRK1, ST3GAL6, GRB14, MITF, C6orf141, ZNF215, SERPINB2, CUBN, OR5M3, PAPPA, EPHA5, VSTM2A, ATOH7, TRIM32, IGSF10, SH3BP4, NR2F2, ARL4A, PCDH19, NUDT11, THSD7B, TFAP2D, GRIA2, FLRT3,
SHOX, ACKR3, TLCD4, TJP3, PKD1L2, TAS2R20, HDGFL1, SPMIP2, EPCIP, FLT3, SLC24A4, CNN2, ENC1, OTUD1, PZP, MICALL2, NIBAN3, TRIB2, TBL1X, EXPH5, CNTNAP2, CPLX2, SH2B1, SYN3, SPON1,
TBC1D4, LINC00305, OR5M8, P2RY8, SIRPA, VWC2, CCNE1, SPMAP2, ZNF441, SMIM13, ARID5B, TSHZ2, TBL1Y, NR2F1, FASN, SMAD1, AFF2, DDX4, UBXN2B, CYB5R2, NEUROD1, SATB1, CRIPAK, LASP1, NRIP1,
RAD9B, PEX5L, CDH7, IFIT5, LANCL2, UCHL3, KIF25, TSPAN13, FAM3C, RAVER2, LOC100129034, LMO3, ADGRL3, VPS13A, CCL25, ZBTB8A, PRSS16, MINAR1, CRIP3, AHRR, CBX3P2, ERLEC1P1, LHFPL3, RYR2, ABHD17C,
PCDH9, LCT, NR2F1-AS1, CADPS, C2CD4D, DERA, TLR2, ACVR2A, ANO5, NOG, ETFB, KLHL13, FCRLB, C14orf132, FNDC1, WWOX, AP2S1, SPHKAP, KCND2, HOXB13, SV2B, ASXL3, ACOT12, RGS21, LRRTM3,
NUDT10, RSPO3, ZHX1, KLHL40, RGMB, RGS13, RNF146, TACR2, PPP1R1C, BRSK1, PAGE4, TMEM154, ZNF185, AMZ2P1, FERD3L, WHR1, SLITRK3, GIT1, KCNH1, CRYGA, GRIN2A, KCTD8, CNGB3, SYNJ2, LRP1,
AKAP14, CHL1, SOCS5, SDCCAG8, CRY1, DROSHA, GRIN2D, KERA, TSSK2, TOX, SERPINB9P1, ZNF518B, STMND1, CAPN5, OSBPL9, MEIOC, WDR77, PFKFB2, AADAT, RAMP2-AS1, ADAMTS3, MAST2, ARG1, POM121B, NCKIPSD,
MAGEA8, NAPB, DERL1, ADGRB3, KCNC4, TAFA2, STOX2, MEPE, GRAP2, TMSB4XP8, KIAA0930, JAK2, OPRM1, NDUFS5, LTV1, MST1, CNTFR-AS1, CARD10, ZNF2, RBFOX3, MTPN, CYP26B1, ABRACL, SPANXN3, NPR1,
DMD, CDC42BPA, NPAS3, C2orf80, B4GALT5, DMRT1, ANKRD18DP, NUDT6, OR8D4, DNAJC11, SART3, LDOC1, ALS2, IKBKG, PPIEL, BCAT1, CTAG1B, PGPEP1L, ZNF677, EPHA5-AS1, NPFFR2, PAK5, AGXT2, KDM4C, GIT2,
ARHGEF28, DNAH2, ZFP1, HOXA9, CHRM2, ZNF710, BHLHE22, CACNG4, CDH26, UBQLNL, HECW1, DGKE, CCDC86, SP7, MS4A2, TAOK3, CDC42EP3, GUSBP5, MST1P2, PPP3CA, GABRG3, MDGA1, HPGD, ISM1, DOP1A,
DAGLA, GABRA3, FGD6, RSU1, BRINP1, CD69, PROSER2, NNAT, ISM2, SCAND3, FGF20, WBP2NL, NCOR1P1, BTN3A3, ZFYVE28, SGCG, KLHL2, SEC61G, HCG9, TAS2R19, NPSR1, ARNT2, C12orf71, IL11, SMARCA2,
DNER, KLHL35, HECTD2, DCAF6, WDR44, LOC93622, OR13A1, TGFB2, NRAP, CD200, DUSP9, SPINK1, ARL9, ERC2, ZC3H18, B3GAT2, ADA2, HIVEP3, LOC729409, GCG, FLJ30679, NEXMIF, NRCAM, CHRNE, TMEM53,
RFPL1S, LRP12, F8, CYP27B1, ZNF214, CYP2B7P, GALNT17, GRID2IP, LOC642131, CHN2, ZNF575, RAB40B, FOXJ3, PPP1R16A, C1orf74, LRRC74B, LRRN3, TMPRSS9, RASAL2, LHX9, B3GNT5, THEMIS, IL5, A2M, SLC35E3,
BTBD9, ENOX2, CETN4P, HSPH1, USH1G, EPS8L1, LINC01599, JUP, LRRC37A6P, HS2ST1, NCDN, NPCDR1, CLECL1, RAPGEF3, GPR137C, ZBTB18, LRRC55, GUCY1A1, GSTT2, ARMC8, ZKSCAN8, NHS, PLEKHG5, GPM6A, CEP164

Low expression (333):
MIEF1, SMIM20, HEBP1, F2RL3, DCTD, TSPAN4, SLC5A6, TMEM223, MRPS28, KIF13B, MIR1915HG, SOD2, CFL2, LDLRAD4, ETHE1, LOC338667, HMBS, LOC100128816, IRS1, ARHGEF3, ADAMTS7P3, PRRG2, CPPED1, MAGEC1, TIMMDC1,
GLIPR2, ARAP1, ST6GALNAC4, NSUN5P2, GAA, DCD, PRCP, LOC414300, MGMT, GPX7, SLC25A3, PLP2, OMA1, ZNF423, FASTKD2, LILRB2, ACTL8, SLC25A20, TAT, HACL2, ASMTL, ALOX15B, STN1, MINDY2, CDH5,
TNFAIP8, TH, EIF1, ABI3BP, TBC1D16, EMILIN1, ATRAID, PTGR2, ELMO3, RAMP3, RBKS, EGF, C22orf15, IFT25, KIAA1614, OLIG3, KCTD20, PGCKA1, OR13H1, LOC400099, SLC67A1, TARS3, OR2A14, ID3, EZR,
CAV1, DNASE1L1, TAL2, GPX4, ACADM, DANCR, MT1F, TICAM1, LRRFIP2, ARL6IP4, QNG1, ELMOD2, CYB5R1, APOC3, SSR3, GCNT1, BFAR, HOMEZ, CIMIP5, EIF2D, DYSF, PODNL1, CYP4Z2P, LOC100286946, LGR5,
COL6A1, BPHL, SNX25, LBX2, CCNY, CLTCL1, SLC17A3, C1QL4, MFRP, CPNE9, GP6, MPHOSPH6, SLC50A1, SIK1, FMO5, FAM43A, NSUN5P1, PTPRJ, ADSL, OR2A1, SCGB3A1, CYP7A1, ZNF563, KRT10-AS1, KHK,
FNDC11, SOX14, CSPG4P2Y, LAGE3, LOC646626, YAE1, GABRR3, DHRS12, LGALS12, DPP7, PDCL3P4, CASC2, PSMB4, HIGD2A, PKP3, SLC4A5, WBP1L, CHMP3, OR8D1, OR2T27, GSTO1, NENF, PRICKLE3, SDHAF4, TMTC1,
ZC2HC1C, OR51D1, RIN3, DNAJB13, ERCC6L2-AS1, RMDN1, LOC648987, PLA2G2E, OR13C4, PAPLN, HSPB2, SPMIP4, CEL, ABCC11, LCN15, TMEM187, ECRG4, VKORC1, MTPAP, MCEE, S1PR3, DMRTC1, B4GALNT2, CDH11, SERF2,
DDX54, KLHL11, GNG5, PPP1R35, HSD3B7, ECM2, GADD45A, SELP, RBPJP6, TBC1D1, RNF213, FAM187B, OSM, BAG1, KEAP1, FGF14-AS2, ZSWIM7, ICAM4, C1RL, YBEY, ENKD1, SPATA31E1, GRIN2C, DNAJB8, SRPK3,
LACTBL1, TMEM176A, KHNYN, CPNE1, RHBDD1, KY, CYP3A5, CYTL1, EGFEM1P, ADCYAP1R1, GCKR, SMIM12, XPNPEP3, MYOZ1, CERS1, FKBP5, DNM1P35, EIF1P3, STOM, KCNE4, SLC25A2, EMP1, IER2, CIB1, LIM2,
VMAC, AK2, CIMIP7, FGF21, ABTB1, C11orf16, PDCL3, RFLNB, NAALADL2, ARHGEF10, OR4D6, PRF1, POPDC3, CHRM4, TMEM150A, FCER1A, IRF2BP2, TLDC2, PRRX1, PIK3R6, ECT2L, MRPS24, OR10G7, TAMALIN, LINC00938,
NT5C, TNFRSF10C, FLJ32154, CYC1, CCDC28A, APOBEC3D, HGFAC, ACTRT2, CPT2, EXO5, CYP19A1, OR6Q1, SPATA31C1, FLJ13744, MCCC2, APOL5, FLJ32742, TMC3, TYR, RAB9BP1, MBOAT2, OR8H3, NDUFV2, MRPS18B, SPTBN5,
LOC100130815, GRHPR, LSS, FLII, P2RY6, FHL2, CDK2AP1, IFNA16, KRTAP10-7, SLC20A1, FOCAD, ZFHX2, S100A14, OR5K4, NTPCR, MCUR1, MIS12, CLPSL2, SERP1, NMRK1, SLC22A25, MASP1, TMEM134, TMEM38B, CTDSPL,
GINM1, TMCO2, LINC02875, EGFL8, TXN2, ARIH2, SLC45A4, SLC26A2, ARHGAP31, C15orf62, PDCD4-AS1, SEMA6D, LRG1, CSTB, PTPRCAP, PRXL2C, APOBEC3G, SNX3, PGLYRP4, SFR1, RPF1, KCNK5, EML2, CCDC83, SSNA1,
EPB41L3, PLEKHA2, EFHC2, ABCC6, CFAP299, CNTNAP3, SLCO1B7, POMC

Set: lateral nucleus
